# Tonic-Clonic Epilepsy

Organism: Homo sapiens
Source: Enrichr library GeDiPNet 2023
Set type: genes associated with a disease
Resource: http://gedipnet.bicnirrh.res.in/

Genes (12):
BCHE, BDNF, CYP2D6, FGF2, HBEGF, NES, NGF, NTF3, OXT, POMC, SNAP25, SNAP25-AS1
